GO term: mitochondrial membrane fission
Species: Sus scrofa
Database: Gene Ontology annotations
Description: A process that is carried out at the cellular level which results in the separation of a single continuous mitochondrial membrane into two membranes and contributes to mitochondrial fission.
Identifier: GO:0090149
Synonyms: membrane fission involved in mitochondrial fission; mitochondrial membrane scission
Parent terms: is a membrane fission; part of mitochondrial fission
Aspect: biological process
Evidence codes: IEA electronic annotation

Genes annotated directly (2):
- SLC25A46 (solute carrier family 25 member 46): involved in, IEA
- FGD4 (FYVE, RhoGEF and PH domain containing 4): involved in, IEA
